dermatographia
Homo sapiens, Rat Genome Database disease ontology annotations

A physical urticaria induced by stroking of the skin.

Identifier: DOID:743
Synonyms: DDU; dermatographic urticaria; dermo-distortive urticaria; dermodistortive urticaria; dermographism; familial dermatographism
Parent terms: is a physical urticaria
Evidence codes: EXP inferred from experiment; IAGP association of genotype and phenotype

Genes annotated directly (2):
- MPO (myeloperoxidase): IAGP from ClinVar PMID:15108282
- ADGRE2 (adhesion G protein-coupled receptor E2): EXP from CTD
